Phenotype: abnormally decreased number of cilium in the left-right organizer
Species: Xenopus tropicalis
Database: Xenbase phenotype annotations
Description: The presence of a reduced number of cilium in the left-right organizer.
Identifier: XPO:0131426
Synonyms: Reduced number of cilium in the left-right organizer

Genes whose perturbation gives this phenotype (6):
- traf7 (TNF receptor associated factor 7): CRISPR PMID:37043537; morpholino injection PMID:37043537
- nup93 (nucleoporin 93kDa): morpholino injection PMID:27593162
- nek2l (NIMA-related kinase 2 like): mRNA injection PMID:26493400; morpholino injection PMID:26493400
- nup188 (nucleoporin 188kDa): morpholino injection PMID:27593162; mRNA injection PMID:27593162
- stk3 (serine/threonine kinase 3): morpholino injection PMID:26493400
- fgfr4 (fibroblast growth factor receptor 4): CRISPR PMID:30564136
